# pyroptotic inflammatory response

Organism: Danio rerio
Source: Gene Ontology annotations
Aspect: biological process
Evidence codes: IBA biological aspect of ancestor; IDA direct assay; IGI genetic interaction; IMP mutant phenotype

A gasdermin-dependent inflammatory response that is associated with the generation of pyrogenic mediators such as IL-1beta and IL-18. Gasdermins are activated by caspase-1 or caspase-4/11, or by certain granzymes. In some, but not all cells, it can lead to pyroptotic programmed cell death.

Genes annotated directly (3):
- caspb (caspase b): acts upstream of or within, IDA PMID:30076291; IMP PMID:30076291 | acts upstream of or within positive effect, IMP PMID:32111733 | involved in, IBA
- gsdmea (gasdermin Ea): acts upstream of or within positive effect, IDA PMID:31852739
- caspa (caspase a): acts upstream of or within, IGI with ZFIN:ZDB-GENO-210602-8 PMID:32332700 | involved in, IBA

Further genes annotated to more specific terms (1):
ninj1

Identifier: GO:0070269
Parent terms: is a inflammatory response
Child terms with annotated genes: pyroptotic cell death (2)
